Compounds and their targets, Probes & Drugs
Organism: Homo sapiens

PD065373: PIM1 (biochemical pActivity 10.3); PIM2 (biochemical pActivity 8.55); PIM3 (biochemical pActivity 8.45)
US9434725, 285: PIM1 (biochemical pActivity 10.36; cellular pActivity 6.95); PIM3 (biochemical pActivity 10.05); PIM2 (biochemical pActivity 8.64)
PD242950: PIM1 (biochemical pActivity 4.55)
Pim-1 kinase inhibitor 4: PIM1 (biochemical pActivity 4.77)
PD217378: PIM1 (biochemical pActivity 5.06)
PD180302: PIM1 (biochemical pActivity 5.12); ADORA1 (cellular pActivity 7.37); ADORA2A (cellular pActivity 7.5)
PD070250: PIM1 (biochemical pActivity 5.13)
PD083410: PIM1 (biochemical pActivity 5.18); HCK (biochemical pActivity 5.3); SRC (biochemical pActivity 7.6)
US8759338, 12: PIM1 (biochemical pActivity 5.27); PIM3 (biochemical pActivity 5.41)
SKLB-010: PIM1 (biochemical pActivity 5.29); AKR1B1 (biochemical pActivity 4.39); PIM2 (biochemical pActivity 6.52)
PD217648: PIM1 (biochemical pActivity 5.35)
US8481586, 5: PIM1 (biochemical pActivity 6.11); PIM3 (biochemical pActivity 6.68)
PD119286: PIM1 (biochemical pActivity 6.19); PIM2 (biochemical pActivity 7.4); AKR1B1 (biochemical pActivity 4.88)
Pim-1 kinase inhibitor 2: PIM1 (biochemical pActivity 6.2)
PD083749: PIM1 (biochemical pActivity 6.24); PIM3 (biochemical pActivity 7.4)
DN5355: PIM1 (biochemical pActivity 6.76)
Pim-1 Inhibitor 2: PIM1 (biochemical pActivity 7.04)
PD242401: PIM1 (biochemical pActivity 7.09)
TCS PIM-1 1: PIM1 (biochemical pActivity 7.3); BIRC5 (biochemical pActivity 5.24; cellular pActivity 5.3)
PD144565: PIM1 (biochemical pActivity 7.3); BIRC5 (cellular pActivity 4.12)
IMIDAZOPYRIDAZIN 1: PIM1 (biochemical pActivity 7.4); PIM2 (biochemical pActivity 5.75)
NSC 31152: PIM1 (biochemical pActivity 7.4); PIM2 (biochemical pActivity 6.7)
PD133180: PIM1 (biochemical pActivity 7.42); DRD2
PD134584: PIM1 (biochemical pActivity 7.64); PIM3 (biochemical pActivity 6.31); PIM2 (biochemical pActivity 6.06)
PD119282: PIM1 (biochemical pActivity 7.82); PIM3 (biochemical pActivity 8.27); PIM2 (biochemical pActivity 6.6)
PD004193: PIM1 (biochemical pActivity 7.96)
TP3654: PIM1 (biochemical pActivity 8.13); PIM2 (biochemical pActivity 6.26); PIM3 (biochemical pActivity 6.26)
PIM1-IN-1: PIM1 (biochemical pActivity 8.15; cellular pActivity 6.58); PIM2 (biochemical pActivity 5.26); PIM3 (biochemical pActivity 7.16)
US8669361, 103: PIM1 (biochemical pActivity 8.19); PIM3 (biochemical pActivity 8.31); PIM2 (biochemical pActivity 7.26)
PD128184: PIM1 (biochemical pActivity 8.2); PIM2 (biochemical pActivity 9.3); PIM3 (cellular pActivity 7.6)
BDBM50061601: PIM1 (biochemical pActivity 8.28; cellular pActivity 6.79); PIM2 (biochemical pActivity 7.92; cellular pActivity 5.72); PIM3 (biochemical pActivity 8.38)
BDBM50061608: PIM1 (biochemical pActivity 8.45; cellular pActivity 7.25); PIM2 (biochemical pActivity 7.74; cellular pActivity 5.58); PIM3 (biochemical pActivity 8.7)
US8829193, 2: PIM1 (biochemical pActivity 8.7); PIM3 (biochemical pActivity 8.4); PIM2 (biochemical pActivity 7.96)
US8987457, 198: PIM1 (biochemical pActivity 9.55); PIM2 (biochemical pActivity 8.66); PIM3 (biochemical pActivity 8.52)
US9434725, 315: PIM1 (biochemical pActivity 9.87; cellular pActivity 5.7); PIM2 (biochemical pActivity 8.76); PIM3 (biochemical pActivity 10.24)
N-{4: PIM1 (inhibitor; biochemical pActivity 12.0); PIM2 (inhibitor; biochemical pActivity 11.68); PIM3 (inhibitor; biochemical pActivity 12.1)
compound 28 [PMID: 30624936]: PIM1 (inhibitor; biochemical pActivity 7.3); PIM2 (inhibitor; biochemical pActivity 7.3)
AZD-1208: PIM1 (inhibitor; drug target); PIM2 (inhibitor; drug target); PIM3 (inhibitor; drug target)
PD134583: PIM2 (biochemical pActivity 5.48); PIM3 (biochemical pActivity 5.85); PIM1 (biochemical pActivity 7.55)
PD083903: PIM2 (biochemical pActivity 5.66); PIM1 (biochemical pActivity 7.14)
